Organism: Homo sapiens
Source: miEAA, GO Annotations indirect mature

microRNAs (177):
hsa-let-7a-3p hsa-let-7b-3p hsa-let-7b-5p hsa-let-7f-1-3p hsa-let-7f-2-3p hsa-miR-106a-3p hsa-miR-106a-5p hsa-miR-106b-5p hsa-miR-1185-1-3p hsa-miR-1185-2-3p hsa-miR-1228-3p hsa-miR-1229-5p hsa-miR-124-3p hsa-miR-1247-3p hsa-miR-1277-5p hsa-miR-128-3p hsa-miR-1283 hsa-miR-1284 hsa-miR-1304-3p hsa-miR-1307-3p hsa-miR-130a-3p hsa-miR-130b-3p hsa-miR-132-3p hsa-miR-140-5p hsa-miR-1468-3p
hsa-miR-148a-3p hsa-miR-148b-3p hsa-miR-149-5p hsa-miR-152-3p hsa-miR-17-5p hsa-miR-181a-5p hsa-miR-181b-5p hsa-miR-181c-5p hsa-miR-181d-5p hsa-miR-185-5p hsa-miR-187-5p hsa-miR-190a-3p hsa-miR-197-5p hsa-miR-1972 hsa-miR-199a-5p hsa-miR-19a-3p hsa-miR-19b-3p hsa-miR-203b-3p hsa-miR-205-3p hsa-miR-20a-5p hsa-miR-20b-5p hsa-miR-212-3p hsa-miR-216a-3p hsa-miR-223-3p hsa-miR-223-5p
hsa-miR-2276-3p hsa-miR-2277-3p hsa-miR-2392 hsa-miR-26b-3p hsa-miR-27a-3p hsa-miR-27b-3p hsa-miR-299-5p hsa-miR-300 hsa-miR-301a-3p hsa-miR-301b-3p hsa-miR-30a-5p hsa-miR-30b-5p hsa-miR-30c-5p hsa-miR-30d-5p hsa-miR-30e-5p hsa-miR-3121-3p hsa-miR-3121-5p hsa-miR-3132 hsa-miR-3133 hsa-miR-3155a hsa-miR-3155b hsa-miR-324-5p hsa-miR-335-5p hsa-miR-3605-5p hsa-miR-3610
hsa-miR-3613-3p hsa-miR-3617-5p hsa-miR-3666 hsa-miR-3681-3p hsa-miR-377-3p hsa-miR-381-3p hsa-miR-3913-3p hsa-miR-3942-3p hsa-miR-410-3p hsa-miR-4251 hsa-miR-4262 hsa-miR-4284 hsa-miR-4286 hsa-miR-4295 hsa-miR-4301 hsa-miR-4428 hsa-miR-4442 hsa-miR-449b-3p hsa-miR-450b-5p hsa-miR-4539 hsa-miR-454-3p hsa-miR-4638-5p hsa-miR-4666a-3p hsa-miR-4668-3p hsa-miR-4681
hsa-miR-4691-3p hsa-miR-4708-3p hsa-miR-4709-5p hsa-miR-4717-5p hsa-miR-4786-5p hsa-miR-4795-5p hsa-miR-4803 hsa-miR-484 hsa-miR-495-3p hsa-miR-501-5p hsa-miR-5011-5p hsa-miR-506-5p hsa-miR-5091 hsa-miR-5094 hsa-miR-511-3p hsa-miR-518a-5p hsa-miR-519a-3p hsa-miR-519b-3p hsa-miR-519c-3p hsa-miR-519d-3p hsa-miR-520d-5p hsa-miR-520g-3p hsa-miR-520h hsa-miR-524-5p hsa-miR-526b-3p
hsa-miR-527 hsa-miR-539-5p hsa-miR-548ac hsa-miR-548aj-5p hsa-miR-548aw hsa-miR-548b-3p hsa-miR-548bb-3p hsa-miR-548c-3p hsa-miR-548d-3p hsa-miR-548f-5p hsa-miR-548g-5p hsa-miR-548h-3p hsa-miR-548x-5p hsa-miR-548z hsa-miR-5688 hsa-miR-5739 hsa-miR-593-3p hsa-miR-605-5p hsa-miR-6083 hsa-miR-615-3p hsa-miR-641 hsa-miR-6511b-5p hsa-miR-6716-5p hsa-miR-6741-3p hsa-miR-6741-5p
hsa-miR-6742-3p hsa-miR-6746-5p hsa-miR-6765-3p hsa-miR-6771-5p hsa-miR-6776-5p hsa-miR-6782-5p hsa-miR-6811-5p hsa-miR-6818-3p hsa-miR-6845-3p hsa-miR-6867-5p hsa-miR-6890-3p hsa-miR-6894-5p hsa-miR-6895-3p hsa-miR-7-1-3p hsa-miR-7-2-3p hsa-miR-7106-5p hsa-miR-744-5p hsa-miR-7704 hsa-miR-7851-3p hsa-miR-802 hsa-miR-8053 hsa-miR-877-3p hsa-miR-92a-3p hsa-miR-92b-3p hsa-miR-93-5p
hsa-miR-96-5p hsa-miR-98-3p

microRNA set: regulation of phosphatidylcholine catabolic process (GO:0010899)
